cellular response to amine stimulus
Rattus norvegicus, Gene Ontology annotations

Any process that results in a change in state or activity of a cell (in terms of movement, secretion, enzyme production, gene expression, etc.) as a result of an amine stimulus. An amine is a compound formally derived from ammonia by replacing one, two or three hydrogen atoms by hydrocarbyl groups.

Identifier: GO:0071418
Parent terms: is a response to amine; is a cellular response to nitrogen compound
Child terms with annotated genes: cellular response to methamphetamine hydrochloride (1)
Aspect: biological process
Evidence codes: IDA direct assay; IEP expression pattern

Genes annotated directly (6):
- Ass1 (argininosuccinate synthase 1): involved in, IEP PMID:18457831
- Gria1 (glutamate ionotropic receptor AMPA type subunit 1): involved in, IEP PMID:19674091
- Htr2b (5-hydroxytryptamine receptor 2B): involved in, IDA PMID:1505525
- Uros (uroporphyrinogen III synthase): involved in, IEP PMID:10416273
- Hmbs (hydroxymethylbilane synthase): involved in, IEP PMID:10416273
- Gria2 (glutamate ionotropic receptor AMPA type subunit 2): involved in, IEP PMID:19674091

Further genes annotated to more specific terms (1):
Ppp1r15a
